Organism: Drosophila melanogaster
Source: FlyBase gene groups

Members (2):
- CG5355 (uncharacterized protein)
- CG2528 (uncharacterized protein)

Gene group: S9a serine oligopeptidases (S9AP)
Identifier: FBgg0001534
Parent terms: subgroup of S9 serine peptidases (S9P)
